Compound: DUVELISIB
Species: Homo sapiens
Database: DGIdb

Targets (5):
- PIK3CA (phosphatidylinositol-4,5-bisphosphate 3-kinase catalytic subunit alpha): inhibitor; GuideToPharmacology
- PIK3CB (phosphatidylinositol-4,5-bisphosphate 3-kinase catalytic subunit beta): inhibitor; GuideToPharmacology
- PIK3CD (phosphatidylinositol-4,5-bisphosphate 3-kinase catalytic subunit delta): inhibitor; ChEMBL, GuideToPharmacology, TTD
- PIK3CG (phosphatidylinositol-4,5-bisphosphate 3-kinase catalytic subunit gamma): inhibitor; ChEMBL, GuideToPharmacology, TTD
- TP53 (tumor protein p53): JAX-CKB
